Gene list: Pseudohypoaldosteronism type 1 autosomal recessive
Species: Homo sapiens
Database: Enrichr library Rare Diseases AutoRIF Gene Lists
Set type: genes associated with a disease
Resource: https://amp.pharm.mssm.edu/geneshot/

Genes (23):
ATP6V1B1, CA12, CA2, CFTR, CGA, CUL3, CYP11B2, GATC, KLHL3, LOX, MARS1, NR3C2, SCNN1A, SCNN1B, SCNN1G, SLC12A1, SLC12A3, SLC4A1, SLC4A4, TG, TYR, WNK1, WNK4
